GO term: nickel cation transmembrane transporter activity
Species: Macaca mulatta
Database: Gene Ontology annotations
Description: Enables the transfer of nickel (Ni) cations from one side of a membrane to the other.
Identifier: GO:0015099
Parent terms: is a transition metal ion transmembrane transporter activity
Aspect: molecular function
Evidence codes: IBA biological aspect of ancestor

Genes annotated directly (1):
- SLC11A2 (solute carrier family 11 member 2): enables, IBA
